Organism: Homo sapiens
Source: Enrichr library Jensen COMPARTMENTS
Set type: proteins located in a subcellular compartment
Resource: http://compartments.jensenlab.org/

Genes (53):
- ARX (aristaless related homeobox)
- C1D (C1D nuclear receptor corepressor)
- CCDC39 (coiled-coil domain 39 molecular ruler complex subunit)
- CCDC40 (coiled-coil domain 40 molecular ruler complex subunit)
- CFAP100 (cilia and flagella associated protein 100)
- CFAP161 (cilia and flagella associated protein 161)
- CFAP221 (cilia and flagella associated protein 221)
- CFAP298 (cilia and flagella associated protein 298)
- DNAAF1 (dynein axonemal assembly factor 1)
- DNAAF11 (dynein axonemal assembly factor 11)
- DNAAF2 (dynein axonemal assembly factor 2)
- DNAAF3 (dynein axonemal assembly factor 3)
- DNAAF4 (dynein axonemal assembly factor 4)
- DNAAF6 (dynein axonemal assembly factor 6)
- DNAH1 (dynein axonemal heavy chain 1)
- DNAH11 (dynein axonemal heavy chain 11)
- DNAH7 (dynein axonemal heavy chain 7)
- DNAI1 (dynein axonemal intermediate chain 1)
- DNAI2 (dynein axonemal intermediate chain 2)
- DNAL1 (dynein axonemal light chain 1)
- DNALI1 (dynein axonemal light intermediate chain 1)
- DRC2 (dynein regulatory complex subunit 2)
- DYNC1H1 (dynein cytoplasmic 1 heavy chain 1)
- DYNC1I2 (dynein cytoplasmic 1 intermediate chain 2)
- DYNLT1 (dynein light chain Tctex-type 1)
- FOXJ1 (forkhead box J1)
- GLI1 (GLI family zinc finger 1)
- IFT172 (intraflagellar transport 172)
- IFT46 (intraflagellar transport 46)
- IFT56 (intraflagellar transport 56)
- IFT74 (intraflagellar transport 74)
- KIF3A (kinesin family member 3A)
- KLC1 (kinesin light chain 1)
- MGAM (maltase-glucoamylase)
- MT-ATP8 (mitochondrially encoded ATP synthase 8)
- MUC5B (mucin 5B, oligomeric mucus/gel-forming)
- NME8 (NME/NM23 family member 8)
- NODAL (nodal growth differentiation factor)
- PACRG (parkin coregulated)
- PHF12 (PHD finger protein 12)
- PIH1D1 (PIH1 domain containing 1)
- POLL (DNA polymerase lambda)
- RPGR (retinitis pigmentosa GTPase regulator)
- SERPINE2 (serpin family E member 2)
- SPAG1 (sperm associated antigen 1)
- SPAG6 (sperm associated antigen 6)
- SUFU (SUFU negative regulator of hedgehog signaling)
- TTC21B (tetratricopeptide repeat domain 21B)
- TTL (tubulin tyrosine ligase)
- TTLL6 (tubulin tyrosine ligase like 6)
- TTLL9 (tubulin tyrosine ligase like 9)
- WDR19 (WD repeat domain 19)
- ZMYND10 (zinc finger MYND-type containing 10)

Gene set: Inner dynein arm
